# Cytokine deficiency

Organism: Homo sapiens
Source: Enrichr library Rare Diseases AutoRIF Gene Lists
Set type: genes associated with a disease
Resource: https://amp.pharm.mssm.edu/geneshot/

Genes (100):
- MTOR (mechanistic target of rapamycin kinase)
- TLR3 (toll like receptor 3)
- CX3CL1 (C-X3-C motif chemokine ligand 1)
- RAG1 (recombination activating 1)
- IL10 (interleukin 10)
- NOD2 (nucleotide binding oligomerization domain containing 2)
- MIF (macrophage migration inhibitory factor)
- STAT3 (signal transducer and activator of transcription 3)
- IL15 (interleukin 15)
- TLR4 (toll like receptor 4)
- CD40 (CD40 molecule)
- SPP1 (secreted phosphoprotein 1)
- HMOX1 (heme oxygenase 1)
- REN (renin)
- MYD88 (MYD88 innate immune signal transduction adaptor)
- CD80 (CD80 molecule)
- HAMP (hepcidin antimicrobial peptide)
- SRC (SRC proto-oncogene, non-receptor tyrosine kinase)
- PTGS2 (prostaglandin-endoperoxide synthase 2)
- IL4 (interleukin 4)
- IFNG (interferon gamma)
- RAG2 (recombination activating 2)
- CX3CR1 (C-X3-C motif chemokine receptor 1)
- JAK2 (Janus kinase 2)
- TLR7 (toll like receptor 7)
- IL17C (interleukin 17C)
- CCL2 (C-C motif chemokine ligand 2)
- SMAD2 (SMAD family member 2)
- C3 (complement C3)
- IL18 (interleukin 18)
- PTEN (phosphatase and tensin homolog)
- CASP1 (caspase 1)
- CXCR3 (C-X-C motif chemokine receptor 3)
- CD68 (CD68 molecule)
- HEBP1 (heme binding protein 1)
- CCL4 (C-C motif chemokine ligand 4)
- TLR9 (toll like receptor 9)
- TGFB1 (transforming growth factor beta 1)
- APOE (apolipoprotein E)
- IL6 (interleukin 6)
- KIT (KIT proto-oncogene, receptor tyrosine kinase)
- CXCL2 (C-X-C motif chemokine ligand 2)
- CD28 (CD28 molecule)
- APCS (amyloid P component, serum)
- IL21R (interleukin 21 receptor)
- TLR2 (toll like receptor 2)
- APC (APC regulator of Wnt signaling pathway)
- BAX (BCL2 associated X, apoptosis regulator)
- ANG (angiogenin)
- FOXP3 (forkhead box P3)
- CD44 (CD44 molecule (IN blood group))
- TBX21 (T-box transcription factor 21)
- CXCL12 (C-X-C motif chemokine ligand 12)
- CXCL9 (C-X-C motif chemokine ligand 9)
- ICAM1 (intercellular adhesion molecule 1)
- CD14 (CD14 molecule)
- STAT6 (signal transducer and activator of transcription 6)
- HMGB1 (high mobility group box 1)
- CRP (C-reactive protein)
- FAS (Fas cell surface death receptor)
- TG (thyroglobulin)
- IL13 (interleukin 13)
- CCR2 (C-C motif chemokine receptor 2)
- MPO (myeloperoxidase)
- IL33 (interleukin 33)
- STAT1 (signal transducer and activator of transcription 1)
- CSF3R (colony stimulating factor 3 receptor)
- CD4 (CD4 molecule)
- CCL5 (C-C motif chemokine ligand 5)
- MMP9 (matrix metallopeptidase 9)
- CASP3 (caspase 3)
- RELA (RELA proto-oncogene, NF-kB subunit)
- CASP8 (caspase 8)
- LDLR (low density lipoprotein receptor)
- IFNAR1 (interferon alpha and beta receptor subunit 1)
- IL1B (interleukin 1 beta)
- NFATC1 (nuclear factor of activated T cells 1)
- SMAD3 (SMAD family member 3)
- CXCL1 (C-X-C motif chemokine ligand 1)
- SOCS3 (suppressor of cytokine signaling 3)
- NLRP3 (NLR family pyrin domain containing 3)
- RIPK3 (receptor interacting serine/threonine kinase 3)
- CXCR4 (C-X-C motif chemokine receptor 4)
- IKBKB (inhibitor of nuclear factor kappa B kinase subunit beta)
- CXCL10 (C-X-C motif chemokine ligand 10)
- IRF3 (interferon regulatory factor 3)
- TNFSF11 (TNF superfamily member 11)
- AHR (aryl hydrocarbon receptor)
- IL21 (interleukin 21)
- HIF1A (hypoxia inducible factor 1 subunit alpha)
- NFE2L2 (NFE2 like bZIP transcription factor 2)
- TNF (tumor necrosis factor)
- IL17A (interleukin 17A)
- NOS2 (nitric oxide synthase 2)
- MIP (major intrinsic protein of lens fiber)
- CD86 (CD86 molecule)
- CCL3 (C-C motif chemokine ligand 3)
- EPO (erythropoietin)
- VDR (vitamin D receptor)
- TSLP (thymic stromal lymphopoietin)
